Organism: Mus musculus
Source: miEAA, miRWalk GO mature

microRNAs (13):
- mmu-miR-101a-3p
- mmu-miR-142a-3p
- mmu-miR-15a-5p
- mmu-miR-17-5p
- mmu-miR-181a-5p
- mmu-miR-223-3p
- mmu-miR-26a-5p
- mmu-miR-30e-5p
- mmu-miR-362-5p
- mmu-miR-425-5p
- mmu-miR-433-3p
- mmu-miR-541-5p
- mmu-miR-96-5p

microRNA set: GO0043116 negative regulation of vascular permeability
